# PMC7072849 F9

Organism: Homo sapiens
Source: Enrichr library PFOCR Pathways 2023
Set type: genes read from a pathway figure of a published paper
Resource: https://pfocr.wikipathways.org/

Genes (15):
MIXL1 FOXF1 GSC FOXJ1 KRT18 EOMES TBX6 SOX17 SOX2 LEFTY1 NOTO FN1 SHH CER1 CDH2

Study: PMC7072849
